Organism: Mus musculus
Source: Enrichr library KOMP2 Mouse Phenotypes 2022
Set type: genes associated with a phenotype
Resource: https://www.mousephenotype.org/

Genes (262):
Grp, Abi2, Acp2, Acvr2a, Adprm, Ago1, Ajap1, Aldh3a2, Amfr, Ampd3, Ano2, Antkmt, Ap3s2, Ap4e1, Arhgef4, Arl4d, Art1, Arvcf, Aste1, Atg4d, Atp1b3, Bpifa2, Bpifa3, Brd3, Brd7,
Brd8, Brinp3, Cacna1b, Cadm1, Cbarp, Cbr3, Ccdc28a, Cdh11, Cdip1, Cep85l, Cep95, Cgas, Chst10, Cisd2, Cnot7, Cnr1, Cntfr, Col5a1, Comt, Cops4, Cops7a, Cpap, Cpe, Crlf3, Csf2rb,
Csnk2a2, Cyb561, Cystm1, Dagla, Dcaf10, Dctn5, Ddx27, Dhdds, Dhx40, Dlg4, Dll1, Dnase2b, Dock10, Dock4, Dpp9, Dsc3, Dscc1, Ecpas, Efna1, Efna5, Efr3b, Ehmt1, Elfn1, Elfn2, Elmod1,
Epc2, Epha3, Exph5, Fam168a, Fbxo25, Fbxo28, Fgf10, Fndc9, Fscn1, Fubp1, Fzd1, Gabra2, Gad2, Gal3st1, Gar1, Gbx1, Gde1, Gna11, Gpr101, Gpr156, Grb2, Hdac4, Hgs, Hira, Hirip3,
Hmx3, Hnrnpd, Hsf2bp, Ift122, Ikzf4, Il1rl2, Il9r, Jak3, Kat8, Kbtbd7, Kcne1, Kcnf1, Kcnj3, Kcnt1, Kdm8, Kptn, Krtcap2, Ky, Lamtor4, Lemd3, Lepr, Leprotl1, Lgi4, Lmo1, Lnpep,
Lpar6, Lrig1, Lrit3, Lrrc4b, Lrrtm1, Mab21l4, Med18, Mettl23, Mettl5, Mier1, Milr1, Mindy1, Mok, Mreg, Mrnip, Mta1, Myd88, Myo5a, Myo6, Myo7a, Mysm1, Nab2, Napb, Ncald, Ncf1,
Ndufv3, Nedd4, Negr1, Neil2, Neurod2, Ngfr, Nhlh2, Nisch, Nod2, Cnp, Nptn, Nrros, Nrsn1, Nucb1, Nxn, Pacs2, Panx1, Pcdh20, Pcif1, Pdlim4, Pepd, Per2, Piezo2, Plin4, Prmt7,
Prpf6, Prpsap2, Prr15l, Ptms, Ptp4a3, Rab11fip3, Rab11fip4, Rab6b, Rap2b, Rasa1, Rasgef1b, Rer1, Rgp1, Ric1, Rnf10, Rnf148, Rnf20, Robo1, Rpe65, Rps27, Rsad2, Rsph9, Sack1h, Sart1, Sbf1,
Sbspon, Scamp5, Scg5, Sdha, Senp3, Setmar, Sez6l, Sf3b3, Shank2, Shisa4, Sipa1l1, Slc22a3, Slc25a18, Slc25a38, Slc35h1, Smg9, Smyd2, Smyd4, Sox14, Sox18, Spn, Spns2, Sqstm1, Srp72, Strbp,
Strn3, Strn4, Stx16, Sympk, Syncrip, Syt7, Tanc2, Tbc1d30, Tmem151b, Tmie, Tmod2, Tpcn1, Tpcn2, Tppp, Trmo, Trmt10a, Trrap, Tspan13, Ube2b, Usp42, Vat1l, Vcf1, Vldlr, Vps13c, Vti1a,
Wasf2, Wbp2, Xbp1, Xylt1, Ywhab, Zbtb32, Zbtb43, Zbtb5, Zfyve19, Zhx3, Zpld1, Zyg11b

Gene list: Abnormal Behavior (MP:0004924)
